Organism: Homo sapiens
Source: miEAA, miRWalk GO mature

microRNAs (7):
hsa-miR-155-5p hsa-miR-17-5p hsa-miR-181b-5p hsa-miR-335-5p hsa-miR-339-5p hsa-miR-34a-5p hsa-miR-484

microRNA set: GO0007256 activation of jnkk activity
